# proximal tubulopathy

Organism: Homo sapiens
Source: Harmonizome dataset HPO Gene-Disease Associations
Set type: phenotype
Association: gene-phenotype associations by mapping disease genes to disease phenotypes
Measurement: association by data aggregation

Dysfunction of the proximal tubule, which is the portion of the duct system of the nephron of the kidney which leads from Bowman's capsule to the loop of Henle. (Human Phenotype Ontology, HP_0000114)

Genes (11):
- ETFA (electron transfer flavoprotein subunit alpha)
- ETFDH (electron transfer flavoprotein dehydrogenase)
- COG6 (component of oligomeric golgi complex 6)
- SLC34A1 (solute carrier family 34 member 1)
- RRM2B (ribonucleotide reductase regulatory TP53 inducible subunit M2B)
- OCRL (OCRL inositol polyphosphate-5-phosphatase)
- ETFB (electron transfer flavoprotein subunit beta)
- CLCN5 (Cl-/H+ antiporter 5)
- PMM2 (phosphomannomutase 2)
- ALDOB (aldolase, fructose-bisphosphate B)
- LRP2 (LDL receptor related protein 2)

Link: http://compbio.charite.de/hpoweb/showterm?id=HP:0000114
